Disease: distal arthrogryposis type 1B
Species: Rattus norvegicus
Database: Rat Genome Database disease ontology annotations
Description: A distal arthrogryposis type 1 that has material basis in heterozygous mutation in the MYBPC1 gene on chromosome 12q23.2.
Identifier: DOID:0111598
Synonyms: DA1B
Parent terms: is a autosomal dominant disease; is a distal arthrogryposis type 1
Evidence codes: ISO sequence orthology

Genes annotated directly (1):
- Mybpc1 (myosin binding protein C1): ISO from OMIM; ISO from ClinVar PMID:18414213
